Organism: Homo sapiens
Source: miEAA, NPInter mature

microRNAs (21):
- hsa-miR-106a-3p
- hsa-miR-106b-3p
- hsa-miR-154-3p
- hsa-miR-181b-3p
- hsa-miR-20b-3p
- hsa-miR-302a-3p
- hsa-miR-302b-3p
- hsa-miR-302d-3p
- hsa-miR-302e
- hsa-miR-335-3p
- hsa-miR-372-3p
- hsa-miR-373-3p
- hsa-miR-4262
- hsa-miR-519d-3p
- hsa-miR-520a-5p
- hsa-miR-520b-3p
- hsa-miR-520c-3p
- hsa-miR-520d-5p
- hsa-miR-520e-3p
- hsa-miR-526b-3p
- hsa-miR-93-3p

microRNA set: NONHSAG044579
